SVIL (Homo sapiens): relations recorded in MSigDB transcription factor motif sets

SVIL has its expression controlled by CUX1; DBP; FOXA1; GABPA; GABPB2; HOXA5; JUN; LEF1; MYOD1; POU2F1; REPIN1; SRF; STAT5A; STAT6; TCF12; TFAP4; UBP1.